Organism: Rattus norvegicus
Source: Rat Genome Database Pathway Ontology annotations
Evidence codes: ISO sequence orthology

Genes annotated directly (3):
- Btd (biotinidase): ISO from SMPDB
- Hlcs: ISO from SMPDB
- Spcs1 (signal peptidase complex subunit 1): ISO from SMPDB

Pathway: holocarboxylase synthetase deficiency pathway
The neonatal form of multiple carboxylase deficiency due to defects in holocarboxylase synthetase, the enzyme catalyzing the covalent attachment of biotin to biotin-dependent carboxylases.
Identifier: PW:0002255
Synonyms: Biotin-(propionyl-CoA-carboxylase) ligase deficiency pathway; multiple carboxylase deficiency (neonatal onset) pathway
Parent terms: is a multiple carboxylase deficiency pathway
